Organism: Xenopus laevis
Source: Alliance of Genome Resources disease annotations
Evidence codes: IEA electronic annotation

Associated genes (2):
- lztr1.L (leucine zipper like post translational regulator 1 L homeolog): implicated via orthology, IEA based on LZTR1 (Hsa)
- lztr1.S (leucine zipper like post translational regulator 1 S homeolog): implicated via orthology, IEA based on LZTR1 (Hsa)

Disease: schwannomatosis 2
A schwannomatosis that has material basis in germline heterozygous mutation in the LZTR1 gene on chromosome 22q11.2.
Identifier: DOID:0070481
Synonyms: LZTR1-related schwannomatosis; SWN2
Parent terms: is a schwannomatosis
